Organism: Homo sapiens
Source: miEAA, miRWalk GO mature

microRNAs (46):
hsa-let-7a-5p, hsa-let-7b-5p, hsa-let-7c-5p, hsa-let-7e-5p, hsa-miR-1-3p, hsa-miR-122-5p, hsa-miR-124-3p, hsa-miR-125b-5p, hsa-miR-142-3p, hsa-miR-148b-3p, hsa-miR-149-5p, hsa-miR-155-5p, hsa-miR-16-5p, hsa-miR-181b-5p, hsa-miR-185-5p, hsa-miR-193a-3p, hsa-miR-193b-3p, hsa-miR-196a-5p, hsa-miR-19b-3p, hsa-miR-21-5p, hsa-miR-23b-3p, hsa-miR-26b-5p, hsa-miR-29b-3p, hsa-miR-30b-5p, hsa-miR-30c-5p,
hsa-miR-30d-5p, hsa-miR-31-5p, hsa-miR-331-3p, hsa-miR-335-5p, hsa-miR-340-5p, hsa-miR-375-3p, hsa-miR-425-5p, hsa-miR-484, hsa-miR-503-5p, hsa-miR-615-3p, hsa-miR-671-5p, hsa-miR-760, hsa-miR-769-5p, hsa-miR-877-5p, hsa-miR-9-5p, hsa-miR-92a-3p, hsa-miR-92b-3p, hsa-miR-93-5p, hsa-miR-940, hsa-miR-96-5p, hsa-miR-98-5p

microRNA set: GO0016740 transferase activity
